Organism: Homo sapiens
Source: miEAA, miRPathDB GO Cellular component mature

microRNAs (14):
hsa-let-7c-3p hsa-miR-1229-3p hsa-miR-149-5p hsa-miR-3668 hsa-miR-493-3p hsa-miR-548ae-3p hsa-miR-548aj-3p hsa-miR-548aq-3p hsa-miR-548g-3p hsa-miR-548x-3p hsa-miR-615-3p hsa-miR-642a-3p hsa-miR-642b-3p hsa-miR-891b

microRNA set: CRD-mediated mRNA stability complex
